# dorsal convergence

Organism: Danio rerio
Source: Gene Ontology annotations
Aspect: biological process
Evidence codes: IGI genetic interaction; IMP mutant phenotype

The directed migration of individual cells and small groups of cells toward the dorsal midline during gastrulation. This process does not require cell rearrangement.

Genes annotated directly (11):
- acvr1l (activin A receptor, type 1 like): acts upstream of or within, IMP PMID:17331724
- cdh2 (cadherin 2, type 1, N-cadherin (neuronal)): acts upstream of or within, IGI with ZFIN:ZDB-GENO-070515-1 PMID:17331724; IGI with ZFIN:ZDB-GENO-070516-4 PMID:17331724; IGI with ZFIN:ZDB-MRPHLNO-050221-6 PMID:17331724; IMP PMID:18045497
- chrd (chordin): acts upstream of or within, IGI with ZFIN:ZDB-GENO-070515-1 PMID:17331724; IGI with ZFIN:ZDB-GENO-070516-4 PMID:17331724; IGI with ZFIN:ZDB-MRPHLNO-060815-1 PMID:17331724
- lpp (LIM domain containing preferred translocation partner in lipoma): acts upstream of or within, IMP PMID:18582857
- mks1 (MKS transition zone complex subunit 1): acts upstream of or within, IMP PMID:18327255
- ryk (receptor like tyrosine kinase): acts upstream of or within, IMP PMID:20660632
- smad5 (SMAD family member 5): acts upstream of or within, IMP PMID:17331724
- vangl2 (VANGL planar cell polarity protein 2): acts upstream of or within, IMP PMID:9007234
- wnt5b (wingless-type MMTV integration site family, member 5b): acts upstream of or within, IMP PMID:20660632
- zbtb4 (zinc finger and BTB domain containing 4): acts upstream of or within, IMP PMID:20978132
- zeb2a (zinc finger E-box binding homeobox 2a): acts upstream of or within, IGI with ZFIN:ZDB-MRPHLNO-080717-3, ZFIN:ZDB-MRPHLNO-080717-5 PMID:18351671; IMP PMID:18351671

Identifier: GO:0060030
Parent terms: is a cell migration involved in gastrulation; part of convergent extension involved in gastrulation
